middle lobe syndrome
Homo sapiens, Rat Genome Database disease ontology annotations

A lung disease that is defined as a recurrent or chronic collapse of the right middle lobe, right upper lobe or lingula of the lung. It is caused by endobronchial tumour, granulomatous infections, lymphadenopathy, foreign bodies, endobronchial silicotic nodules, inspissated mucus associated with cystic fibrosis or inflammation as a result of an infection.

Identifier: DOID:2810
Synonyms: Brock's syndrome; Brocks Syndrome; Brock Syndrome; middle lobe syndromes
Parent terms: is a syndrome; is a lung disease; is a Pulmonary Atelectasis
Evidence codes: IAGP association of genotype and phenotype

Genes annotated directly (1):
- SALL1 (spalt like transcription factor 1): IAGP PMID:11102974; IAGP PMID:16088922
